# bloated WBPhenotype:0000862

Organism: Caenorhabditis elegans
Source: WormEnrichr library Phenotypes WormBase 2018
Set type: genes associated with a phenotype

Genes (36):
sqv-1, egl-38, egl-15, snx-1, sqv-7, egl-24, sqv-4, egl-45, egl-17, paqr-2, egl-32, sqv-6, egl-7, egl-8, sqv-2, egl-2, egl-19, sel-10, egl-13, egl-3, egl-36, egl-27, egl-42, egl-46, egl-33,
egl-31, egl-23, egl-30, egl-34, kin-2, egl-20, alg-1, sqv-3, let-60, sqv-8, egl-47
